Relations of Homo sapiens SERAC1 in curated interaction databases, through Pathway Commons

SERAC1 interacts with AIFM1 (BioGRID) [PMID 34079125]; APP (BioGRID) [PMID 21244100, 21832049]; CFTR (IntAct) [PMID 35156780]; EGFR (IntAct/BioGRID) [PMID 24189400]; GARIN1A (BioGRID) [PMID 33961781]; GPR45 (BioGRID) [PMID 33961781]; HLA-DRA (BioGRID) [PMID 33961781]; HSCB (IntAct/BioGRID) [PMID 28380382]; MAGEA8 (BioGRID) [PMID 33961781]; RAMP2 (BioGRID) [PMID 33961781]; SDF4 (BioGRID) [PMID 26186194]; SFXN1 (BioGRID) [PMID 34079125]; SLC18A1 (IntAct/BioGRID) [PMID 28514442]; ZNG1A (BioGRID) [PMID 26186194].